# adult stem cell line

Organism: Homo sapiens
Source: Harmonizome dataset TISSUES Text-mining Tissue Protein Expression Evidence Scores
Set type: tissue
Association: protein-tissue associations from automated text-mining of biomedical literature
Measurement: association by text-mining

Genes (37):
ULK3 CYP1B1 AHR CYP1A1 GJA1 EMP1 AKR1A1 TBX5 AXIN2 MYOCD UBE2K YBX1 GLI2 AXL STX2 AQP1 NQO1 TP53 WNT3A GLI1 GLB1 KRT19 HRAS GSK3B GATA4
TNNI3 HNF4A USH2A TERT CCN2 MET AKR1B1 DPP4 CDH2 BMP4 HSP90AA1 TNNT2
